Factor: Ncaph2 (non-SMC condensin II complex, subunit H2)
Species: Mus musculus
Database: ChIP-Atlas target genes
Method: ChIP-seq peaks within 1 kb of the transcription start site, averaged over public experiments; at most 1,000 genes are listed

Genes ranked by mean peak score (1000):
Cpsf1, Mrpl44, Nme1, Med23, Mtg1, Ap1g1, Mrpl21, Ighmbp2, Chordc1, Drg2, Kctd5, Dpy19l4, Pex3, Adat2, Ccdc57, Usp30, Mrpl39, Rad54l2, Ube2j2, Dus1l, Dmap1, Ndufs7, Trp53rkb, Nup54, Dcaf10,
Wdr36, Ppip5k2, Gin1, Tatdn3, Nsl1, Fra10ac1, Mrps31, Rpl29, Mrpl30, Mitd1, Eif3f, Dpp9, Ddost, Sspn, Slc39a13, Stx16, Ndufb3, Hycc2, Zdhhc6, Vti1a, Supt7l, Slc4a1ap, Ift56, Dffb, Cep104,
Bag6, Tmem242, Cdc16, Pih1d2, Nkapd1, Cnot10, Tbc1d7, Srp19, Nsfl1c, Man2c1, Mrps18c, Helq, Rab33b, Rexo4, Eif1ad, Banf1, Acsf3, Top3b, Zfp668, Mettl9, Klhdc4, Dcp1a, Uba5, Acad11, Ints12,
Gstcd, Snrnp27, Snrpd3, Gucd1, Itgb3bp, Efcab7, B4galt7, Txnl4b, Dhx38, Nuf2, Taco1, Btbd8, Galk2, Cops2, Mtbp, Mrpl13, Trp53rka, Smg8, Ttc4, Opa1, Zfp11, Zfp560, Ppil3, Nif3l1, Rgl2,
Ap3s2, Tmem101, Slc33a1, Mtmr9, Commd2, Psmg3, Eif4e2, Smg7, Cstf2t, Mrpl20, Exosc4, Nvl, Tsnax, Acp2, Zfp276, Vps9d1, Stx18, Dhx33, Klhl20, Tma16, Dhodh, Zfp408, Zfp646, Lsg1, Sec13,
Cep135, Mrpl1, Tyw5, Maip1, Mrpl3, Mterf4, Pemt, Tor1aip2, Tor1aip1, Tmem68, Tgs1, Bms1, Anapc5, Zmpste24, Champ1, Tefm, Krr1, 5730455P16Rik, Rbm34, Rrp15, Trub2, Slc39a3, Zfp119a, Rnf185, Ndufaf1,
Ints14, Ift38, 1700037C18Rik, Rps19bp1, Polr3b, Rps7, Ptpn21, Cdk5rap1, Ndufs1, Eef1b2, Zbtb45, Gtf3c5, Fam149b, Ecd, Fam8a1, Fbxw8, Tars2, Gtf3c3, Agk, Sugct, Mplkip, Fem1b, Cfap298, Gtf2h4, Banp,
Zpbp, Sec22b, Golga3, Isy1, Uspl1, Cpped1, Mphosph10, Mcee, Rbm28, Nudcd3, Ddx56, Zfp959, Chchd2, Gpatch8, Tnpo3, Hemk1, Mlec, Pigc, 4930558K02Rik, Spout1, Ppp1r11, Ankrd40, Nsa2, Gfm2, Ddx18,
Alkbh3, Psmf1, Ccdc91, Mnat1, Aar2, Vps52, Rps18, Sdhaf3, Wdr31, Tut1, Ndufa12, Ndufs3, Kbtbd4, Fibp, Appl2, Yipf2, Timm29, Klhdc2, Wdr11, Tmem222, Trip4, Utp3, Rttn, Cstpp1, Sf3a3,
Vps51, Otud7b, Edc4, 2310057M21Rik, Acbd6, Fam98b, Nudt15, Ybey, Mcm3ap, Lrriq3, Fpgt, Ndufaf7, Cebpz, Fam227b, Dtwd1, Ssbp1, Rbbp5, Prrg2, Nosip, Ino80b, Psmg1, Wdr83os, Wdr83, Mkrn2, Dnajc24,
Gtse1, Mkrn3, Aaas, Zfp580, 1110038F14Rik, Mrpl58, Cnpy3, Senp1, Pfkm, Vamp1, Aurkaip1, Rpl37, Rmp24, Wdr24, Actl6a, Them4, Tmem41b, Ccar2, Psph, Cct6a, Srek1ip1, Cwc27, Brf2, Nmnat1, Lzic,
Sharpin, Maf1, Ccz1, Antkmt, Trmu, Nelfb, Gtpbp3, Nploc4, 4930453N24Rik, Gtf2h2, Pcid2, Cul4a, Tsen15, Cacybp, Cops4, Slc35a3, Pigq, Stard3, Ruvbl1, Vps25, Snrnp200, 1810024B03Rik, Tbp, Timm9, 2700049A03Rik,
Tbc1d13, Nop16, Higd2a, Cd2bp2, Map2k5, Slc15a4, Bbs1, Nbn, Vwa8, Mrpl53, Fbxo22, Yju2, Etfbkmt, Pgap3, Siral2, Stoml2, Plekhm3, Nol8, Cenpp, Tbc1d19, Pdss1, Tufm, Nkap, Fbxl15, Ddx1,
Ccnc, Rab23, Trpm7, Hdac8, Zfp13, Ndufc2, Mrpl48, Abhd4, Ankrd13c, Wdr25, Wars1, Rnf6, Rtel1, Jrk, Gemin7, Chchd5, Invs, Erp44, Dguok, Dad1, Mrpl16, Ube3b, Kctd10, Mrpl40, Hira,
Eif1b, Zfp770, Ube2g2, Trmt10c, Nudt5, Cdc123, Dnttip2, Vps45, Syngr1, Tmem69, Vps13b, Slc39a6, Elp2, Tep1, Sar1b, Arl6ip4, Zfp384, Zfp433, Gm32687, Pus10, Mtif2, Sppl2a, Atpaf1, Zfp623, Ufc1,
Rnaseh2b, Heatr6, Exd2, Mbtps2, Txn2, Eef1ece2, Eef1akmt4, Alg3, Las1l, Mrps34, Eme2, Neu3, Mettl23, Eefsec, Ublcp1, Oasl1, Ddx55, Tinf2, Zbtb11, Haus6, Rmnd5b, Slc44a1, Katnal1, Pdcd6ip, Nfkbil1,
Atp6v1g2, Uqcc6, Dstyk, Gskip, Atg2b, Ints5, Prkacb, Polg2, Trdmt1, Coq3, Dhrs7b, Cbll1, Mettl15, Bloc1s6, Psmc2, Ncbp2, Ncbp2as2, Med17, Naa35, Zfp715, Amz2, Ptcd2, Mrps27, Parp11, Grpel2,
Zer1, Npas4, Slc35a1, Tssk6, Ndufa13, Enpp4, Zc3hc1, Tada3, Arpc4, Lig4, Abhd13, Eif2s3x, Pcmt1, Dnajc2, Cdc37, Bcl10, Nol12, Trappc14, Hspa4, Rrp1, Sfi1, Zfp579, Sirt4, Homer1, Dars1,
Zfp606, Dym, Rmdn1, Ggact, Eloa, Gtf3c4, Ddx31, Usp8, Rbck1, Yy1, Trim41, Prpf4b, Zfp644, Srsf11, Icmt, Cdc50a, Eif3m, Ppid, Zfp114, Ubac2, Kifc1, Zfp768, Trmt112, Prdx5, Spdl1,
Bnip2, Xrcc5, Cacng2, Tmco1, Kifc5b, Slbp, Tssc4, Itgb1bp1, Cpsf3, Vmp1, Ptrh2, Ctu1, Tmem186, Pmm2, Snip1, Gabpa, Atp5pf, Mon1b, Rad23a, Dapk3, Epn1, Nfyc, Fhip2b, Tut7, Farsa,
Naxd, Edrf1, Lrp6, Zgpat, Egln2, Arfrp1, Asmt, Srp9, Spcs3, Cox16, H3c6, Alg10, Dohh, Lmln, Lrrc49, Exosc6, Dpagt1, Pank2, Erdr1x, Polr1b, Nek9, Zc3h11a, Zbed6, Tmem234, Eif3i,
Hmgxb4, Nqo2, Dlst, Atp6v0a1, Ergic3, 6430550D23Rik, Osbpl1a, Fkbp1a, Zbtb49, Lyar, Atg16l1, Srrt, Supt5, Poc1b, Galnt4, Rdh14, Dnali1, Adck1, Mre11a, Ankrd49, Ccdc97, Ssr2, Mtor, Mars2, Rps17,
Rer1, Morn1, Dpp8, Zc3h10, Mthfd1l, Kansl1, Seh1l, Rab5a, Fubp3, Pibf1, Dis3, Tstd2, Ncbp1, Smim8, Rnaset2b, Zfp64, Exoc3, Snrpb, Tm9sf3, Rnaset2a, Nat10, Rfx1, Zfp62, Pigl, Trnau1ap,
Ino80, Gdap1, Nxt2, Nr1h2, Naxe, Snw1, Kmt2a, Pygo2, Ubiad1, Papola, Dnajb6, Zpr1, Prpf6, Itga5, Trmt1, Nacc1, Matr3, Cmc2, Cenpn, Mettl25b, Isg20l2, Zfp978, 1700016H13Rik, Dnlz, Zfp934,
Kdm5a, Ncor1, Vipas39, Ahsa1, Mtrnr2l7, Ap1m1, Mettl4, Zfp341, Zfp119b, Commd1, Qrich1, Phb2, Emg1, Nedd1, Ppp2ca, Exoc2, Aqr, Setx, Acvr2a, Vps36, Prr3, Gnl1, Trip12, Sec24a, Birc6,
Sirt1, Zfp473, Vrk3, Nucks1, Rbm12b2, Slc38a2, Ibtk, Cdkl2, Kbtbd2, Cirbp, Arhgef25, Timmdc1, Vps26c, Ccdc126, Oxld1, Ccdc137, Dhps, Ppib, Gatad2a, Mpzl3, Cfap97, Capzb, Thumpd3, Rad21, Xpot,
Sdad1, Prmt3, Secisbp2, Smarca5, Rsbn1, Lamp1, Atf6b, Ubxn2b, Atxn2l, Arl13b, Tasor, Cox7a2, Zc3h6, Hnrnpf, Chmp3, Fbxl3, Kdm3b, Zcrb1, Pphln1, Gemin2, Brd7, Msh4, Rbm39, Iftap, Qng1,
BC004004, Fbxo36, Hspa5, Mettl17, Klf3, Scrib, Mrps21, Homer3, Sec11a, Tnrc6a, Rnf168, Tmem185b, Nop2, Snapc5, Zmym4, Sumf2, Pgbd1, Sesn3, Smarcd1, Sp1, Rbm12b1, Epc1, Elk4, Pcif1, Eif4a1,
Zfp687, Mbd3, Psen1, Ppp6c, Amdhd2, Srsf7, Isca1, Fubp1, Dnajb4, Vamp4, Pcnx3, Map3k11, Fdx1, Dynlt2a2, Dynlt2a3, Slc72a1, Fus, Zscan12, Dhrs13, Zfp26, Tcte3, Spg7, Srsf4, Tas1r1, Nol9,
Atxn7l2, Cux2, Mynn, Micu3, Gde1, Rhbdd1, M6pr, B3galt4, Ube2d3, Rmi1, Hnrnpk, Phtf1, Hjurp, A730008H23Rik, Hnrnpr, Slc30a4, Rap2a, Tmem127, Snrpe, Ciao1, Chrac1, Srsf5, Ermardl1, Ptov1, Brd4,
Afg2b, Lonp2, Map1s, Cstf1, Aurka, Tmem70, Khsrp, Garre1, Nap1l4, Ttc3, Pigp, Nedd4, Luc7l2, Dctd, Tom1l2, Drc3, Prdm4, Rnf19a, Eif5a, Slc25a46, Ccdc25, Ddx17, Ube2g1, Inip, Arsa,
Zfp335, C330018D20Rik, Cbfb, Maml1, Iqsec3, Zfp511, Tubgcp2, Srsf9, Dynlt1b, Gtf2ird2, Ttc32, Ndufb1, Cpsf2, Bcl7b, Smim19, Slc20a2, Adnp2, Sec23ip, Ufm1, Napg, Znrf1, Ubap2l, Sft2d3, Eif5, Ltap1,
Ccnl1, Axin2, B230219D22Rik, Chtop, Zfp935, Utp4, Mllt6, Derpc, Chtf8, Cast, Terf2, Taf4b, Pak1, Tbl1xr1, Xrcc4, Tmem167, Btf3l4, Hmgn2, Wtap, Ltn1, Faf1, Ndel1, Cnot1, Nab1, Snx14,
Tlk2, Thap1, Slc10a7, Rbmxl1, Zfp1, E130308A19Rik, Ssrp1, H3f3a, Klf7, Rpl28, Mplkipl1, Slc25a1, Nudc, Bud13, E2f1, Pradc1, Cct7, Btf3, Pafah1b2, Eif3a, Rps19, Psmd7, Rabgap1, Zfp113, Pdpr,
Lman2, Set, Fcsk, Ctcf, Dbr1, Mafg, Slc25a38, Csnk1d, Gnl2, Hspe1, Hspd1, Iws1, Hnrnpa3, Cox18, Slc35e2, Cox20, Zyg11a, Wac, Lypla1, Brd2, Zfp617, Msi2, Zfc3h1, Thap2, Dync1li2,
Yae1d1, Slc30a7, Extl2, Cnbp, Golga7b, Rps3a1, Gatad2b, Rbm22, Nprl2, Exoc7, Cyb561d2, Ddx39b, Psip1, Ermard, Pdf, Gsr, Kat6a, Rfesd, Abcf1, Lrwd1, Alkbh4, Ndufs2, Erbb2, Cnot6, Vps37a,
Tomt, Mtfr2, Lamtor1, Cnot7, Ccny, Spink10, Fbxo38, Chmp2a, Rnf220, Ube2n, Rps10, Colgalt1, Ddah1, Adpgk, Sp3, Strn3, Wdr27, Esyt2, Dtwd2, 1600012H06Rik, Tmem167b, Mri1, Iars2, Ascc2, Pold3,
Nat8f4, Nsun4, Herpud2, Nr1d2, Crebrf, Dyrk1a, Aff4, Trir, Snap47, Jmjd4, Kansl1l, Mettl21a, Arrdc2, Polr2m, Pcbp1, Gpx1, Txndc11, Pnrc1, Mdm2, Fam219b, Dcaf1, Tpt1, Ap1b1, Bbs2, Stk35,
Gnpda1, Sumo3, Nras, Wdr41, Skil, Pigbos1, Pigb, Crebzf, Malsu1, Fbxo6, Paip2, Tut4, Slc30a5, Atp13a1, Msh6, Sertad2, Fnip2, Mrps16, Hnrnpa0, Gtf2a2, Slc39a10, Dnajb12, Rab7, Zfp821, Mob4,
Thoc2l, Rnf111, Poldip3, Mcat, Lrrc58, Eci1, Mettl6, Hlcs, H2-DMa, Eaf1, Lrrc56, Hras, Rad23b, Mtx2, Setd1a, Itgb1, St3gal2, Large1, Dnaja1, Pcm1, Ipo4, Adipor1, Gtpbp6, Adnp, Raf1
